# RP13-259F12.2

Organism: Homo sapiens
Source: miEAA, NPInter mature

microRNAs (1):
- hsa-miR-106a-3p
